vegetative growth: decreased (D-serine)
Saccharomyces cerevisiae S288C, Saccharomyces Genome Database phenotype annotations

Parent terms: is a vegetative growth: decreased

Genes whose perturbation gives this phenotype (1):
- DSD1 (D-serine ammonia-lyase DSD1): null, classical genetics, slight growth retardation PMID:17937657
